Cell type: double positive thymocyte, thymus
Species: Homo sapiens
Database: Human Reference Atlas ASCT+B tables
Located in: cortex of thymus
Organ: thymus
References: https://doi.org/10.1126/science.aay3224; https://doi.org/10.3389/fimmu.2019.00447.

Gene markers (9):
ELOVL4, CD1A, CD1E, CD1B, CD8B, CD8A, SH3TC1, UHRF1, SMPD3

Protein markers (7):
CD1a+, CD27+/-, CD4+, CD5+/-, CD69+/-, CD7+/-, CD8+
